GPC6-AS2
Homo sapiens, Enrichr library lncHUB lncRNA Co-Expression

Set type: genes whose expression correlates most with the named gene across public RNA-seq samples
Resource: https://amp.pharm.mssm.edu/lnchub/

Genes (100):
SHPRH, ELOA3P, CCDC144A, ZNF493, BRWD1, WDR74, RNF152, KIAA0825, PLCZ1, POU5F2, HAPSTR1, YAF2, MAP3K2, SPMIP2, ACTR3C, TMEM161B, NOTCH2NLA, MBD5, VPS13C, ZNF717, ZNF546, ATM, TAS2R50, ZNF891, GCNT7,
C11orf65, INO80D, NABP1, TAS2R13, GPRIN3, DGKI, ZNF451, ANKRD36C, TAS2R46, ZNF780B, GPC6, OR1B1, GPR82, ANKRD36B, FNDC3B, MOB1B, TAS2R20, UBN2, ELOA2, CHD9, TAS2R19, SNX13, ANKRD61, ZNF124, MINDY2,
BLID, DGKH, TAS2R30, ARHGAP5, STPG2, WFDC13, CUL5, RBM12B, SPINT4, XRN1, ANKAR, NFAT5, ADAM20, PDE4D, LPP, INTS6, TYW5, ZBED6, DNAJB14, ZNF292, TAS2R31, ZBTB20, RC3H1, AGO3, MAN2A1,
SYT10, GPR52, GDAP2, SLC16A7, PHC3, LIN7A, RO60, N4BP2L2, SPDYE5, ELOA3DP, ANKRD36, ZNF91, ELOA3BP, ZNF460, PIAS2, PLEKHA3, LNPEP, SLC60A2, SLC30A7, OCLM, VMP1, WDPCP, ZNF141, USP45, SPDYE1
